# foam cell differentiation

Organism: Sus scrofa
Source: Gene Ontology annotations
Aspect: biological process
Evidence codes: IEA electronic annotation

The process in which a relatively unspecialized cell acquires the specialized features of a foam cell. A foam cell is a type of cell containing lipids in small vacuoles and typically seen in atherosclerotic lesions, as well as other conditions.

Genes annotated directly (1):
- SAMD1 (sterile alpha motif domain containing 1): involved in, IEA

Further genes annotated to more specific terms (2):
- SOAT1 (sterol O-acyltransferase 1)
- WNT5A (Wnt family member 5A)

Identifier: GO:0090077
Parent terms: is a cell differentiation
Child terms with annotated genes: macrophage derived foam cell differentiation (2)
